Organism: Homo sapiens
Source: GenCC gene-disease validity submissions

Genes (1):
- BRAF (B-Raf proto-oncogene, serine/threonine kinase): limited (autosomal dominant, Ambry Genetics); strong (autosomal dominant, Genomics England PanelApp) PMID:19206169 PMID:21396583; strong (autosomal dominant, Labcorp Genetics (formerly Invitae)) PMID:16439621 PMID:18413255; definitive (autosomal dominant, G2P); 1 more

Disease: LEOPARD syndrome 3
Identifier: MONDO:0013380
